# regulation of actin cytoskeleton organization (GO:0032956)

Organism: Homo sapiens
Source: miEAA, GO Annotations indirect mature

microRNAs (1054):
hsa-let-7a-2-3p, hsa-let-7a-5p, hsa-let-7b-5p, hsa-let-7c-5p, hsa-let-7d-5p, hsa-let-7e-5p, hsa-let-7g-3p, hsa-miR-1-3p, hsa-miR-100-5p, hsa-miR-101-3p, hsa-miR-101-5p, hsa-miR-106a-5p, hsa-miR-106b-3p, hsa-miR-106b-5p, hsa-miR-10a-3p, hsa-miR-10a-5p, hsa-miR-10b-5p, hsa-miR-1178-5p, hsa-miR-1179, hsa-miR-1180-3p, hsa-miR-1183, hsa-miR-1184, hsa-miR-1205, hsa-miR-1206, hsa-miR-1207-3p,
hsa-miR-1207-5p, hsa-miR-122-5p, hsa-miR-1226-3p, hsa-miR-1227-5p, hsa-miR-1228-3p, hsa-miR-1229-5p, hsa-miR-1233-5p, hsa-miR-1237-5p, hsa-miR-124-3p, hsa-miR-124-5p, hsa-miR-1244, hsa-miR-1245a, hsa-miR-1246, hsa-miR-1247-3p, hsa-miR-1249-5p, hsa-miR-1252-3p, hsa-miR-1253, hsa-miR-1255a, hsa-miR-1255b-5p, hsa-miR-1257, hsa-miR-125a-3p, hsa-miR-125a-5p, hsa-miR-125b-5p, hsa-miR-126-3p, hsa-miR-126-5p,
hsa-miR-1260b, hsa-miR-1262, hsa-miR-1265, hsa-miR-1266-3p, hsa-miR-1267, hsa-miR-127-5p, hsa-miR-1273h-3p, hsa-miR-1275, hsa-miR-1276, hsa-miR-1277-5p, hsa-miR-128-1-5p, hsa-miR-128-2-5p, hsa-miR-128-3p, hsa-miR-1289, hsa-miR-129-1-3p, hsa-miR-129-5p, hsa-miR-1290, hsa-miR-1293, hsa-miR-1296-3p, hsa-miR-1296-5p, hsa-miR-1297, hsa-miR-1298-3p, hsa-miR-1303, hsa-miR-1304-3p, hsa-miR-1305,
hsa-miR-1306-5p, hsa-miR-130a-3p, hsa-miR-130b-3p, hsa-miR-130b-5p, hsa-miR-132-3p, hsa-miR-1321, hsa-miR-133a-3p, hsa-miR-133a-5p, hsa-miR-133b, hsa-miR-134-5p, hsa-miR-1343-5p, hsa-miR-135a-5p, hsa-miR-135b-3p, hsa-miR-136-5p, hsa-miR-138-1-3p, hsa-miR-138-2-3p, hsa-miR-138-5p, hsa-miR-139-5p, hsa-miR-142-3p, hsa-miR-142-5p, hsa-miR-143-3p, hsa-miR-143-5p, hsa-miR-144-3p, hsa-miR-144-5p, hsa-miR-145-5p,
hsa-miR-1468-3p, hsa-miR-146a-5p, hsa-miR-146b-3p, hsa-miR-146b-5p, hsa-miR-147a, hsa-miR-148a-3p, hsa-miR-148b-3p, hsa-miR-149-3p, hsa-miR-149-5p, hsa-miR-150-5p, hsa-miR-153-5p, hsa-miR-1537-5p, hsa-miR-155-5p, hsa-miR-15a-5p, hsa-miR-15b-3p, hsa-miR-15b-5p, hsa-miR-16-1-3p, hsa-miR-16-5p, hsa-miR-17-3p, hsa-miR-17-5p, hsa-miR-181a-2-3p, hsa-miR-181a-5p, hsa-miR-181b-5p, hsa-miR-181c-5p, hsa-miR-181d-5p,
hsa-miR-1827, hsa-miR-183-3p, hsa-miR-183-5p, hsa-miR-184, hsa-miR-185-3p, hsa-miR-185-5p, hsa-miR-186-3p, hsa-miR-186-5p, hsa-miR-18a-3p, hsa-miR-18a-5p, hsa-miR-18b-5p, hsa-miR-1908-5p, hsa-miR-1909-3p, hsa-miR-190a-3p, hsa-miR-1910-3p, hsa-miR-1913, hsa-miR-1914-3p, hsa-miR-1915-3p, hsa-miR-192-5p, hsa-miR-193a-5p, hsa-miR-193b-5p, hsa-miR-194-3p, hsa-miR-194-5p, hsa-miR-195-5p, hsa-miR-196b-5p,
hsa-miR-197-3p, hsa-miR-197-5p, hsa-miR-198, hsa-miR-199a-3p, hsa-miR-200a-3p, hsa-miR-200b-3p, hsa-miR-200b-5p, hsa-miR-200c-3p, hsa-miR-202-5p, hsa-miR-203a-3p, hsa-miR-203a-5p, hsa-miR-204-5p, hsa-miR-205-3p, hsa-miR-205-5p, hsa-miR-2054, hsa-miR-206, hsa-miR-20a-5p, hsa-miR-20b-5p, hsa-miR-21-5p, hsa-miR-210-3p, hsa-miR-2110, hsa-miR-2113, hsa-miR-2115-3p, hsa-miR-2115-5p, hsa-miR-2116-3p,
hsa-miR-214-3p, hsa-miR-215-5p, hsa-miR-216a-3p, hsa-miR-216a-5p, hsa-miR-216b-3p, hsa-miR-216b-5p, hsa-miR-217-5p, hsa-miR-218-5p, hsa-miR-219b-3p, hsa-miR-221-3p, hsa-miR-221-5p, hsa-miR-222-3p, hsa-miR-223-5p, hsa-miR-224-3p, hsa-miR-224-5p, hsa-miR-2278, hsa-miR-2355-5p, hsa-miR-2392, hsa-miR-23a-3p, hsa-miR-23b-3p, hsa-miR-24-3p, hsa-miR-2467-3p, hsa-miR-2467-5p, hsa-miR-25-3p, hsa-miR-25-5p,
hsa-miR-2681-3p, hsa-miR-2682-5p, hsa-miR-26a-1-3p, hsa-miR-26a-5p, hsa-miR-26b-5p, hsa-miR-27a-3p, hsa-miR-27b-3p, hsa-miR-27b-5p, hsa-miR-2909, hsa-miR-296-3p, hsa-miR-297, hsa-miR-298, hsa-miR-299-3p, hsa-miR-29a-3p, hsa-miR-29b-2-5p, hsa-miR-29b-3p, hsa-miR-29c-3p, hsa-miR-300, hsa-miR-301a-3p, hsa-miR-301b-3p, hsa-miR-302a-3p, hsa-miR-302b-3p, hsa-miR-302c-3p, hsa-miR-302d-3p, hsa-miR-302e,
hsa-miR-3065-5p, hsa-miR-3074-3p, hsa-miR-3074-5p, hsa-miR-30a-3p, hsa-miR-30a-5p, hsa-miR-30b-5p, hsa-miR-30c-1-3p, hsa-miR-30c-2-3p, hsa-miR-30c-5p, hsa-miR-30d-3p, hsa-miR-30d-5p, hsa-miR-30e-3p, hsa-miR-30e-5p, hsa-miR-31-3p, hsa-miR-31-5p, hsa-miR-3118, hsa-miR-3124-3p, hsa-miR-3127-3p, hsa-miR-3127-5p, hsa-miR-3132, hsa-miR-3133, hsa-miR-3135b, hsa-miR-3136-5p, hsa-miR-3137, hsa-miR-3140-3p,
hsa-miR-3140-5p, hsa-miR-3145-3p, hsa-miR-3148, hsa-miR-3149, hsa-miR-3150a-3p, hsa-miR-3150b-3p, hsa-miR-3155a, hsa-miR-3155b, hsa-miR-3160-5p, hsa-miR-3162-3p, hsa-miR-3163, hsa-miR-3165, hsa-miR-3167, hsa-miR-3170, hsa-miR-3173-3p, hsa-miR-3173-5p, hsa-miR-3175, hsa-miR-3177-5p, hsa-miR-3178, hsa-miR-3180, hsa-miR-3180-3p, hsa-miR-3180-5p, hsa-miR-3183, hsa-miR-3184-5p, hsa-miR-3187-3p,
hsa-miR-3188, hsa-miR-3190-3p, hsa-miR-3191-5p, hsa-miR-3192-5p, hsa-miR-3194-5p, hsa-miR-3196, hsa-miR-32-5p, hsa-miR-3202, hsa-miR-320a-3p, hsa-miR-320b, hsa-miR-320c, hsa-miR-320d, hsa-miR-324-3p, hsa-miR-326, hsa-miR-328-3p, hsa-miR-329-3p, hsa-miR-330-3p, hsa-miR-331-3p, hsa-miR-331-5p, hsa-miR-335-5p, hsa-miR-337-3p, hsa-miR-338-5p, hsa-miR-339-5p, hsa-miR-33a-3p, hsa-miR-33a-5p,
hsa-miR-33b-5p, hsa-miR-340-5p, hsa-miR-342-3p, hsa-miR-342-5p, hsa-miR-346, hsa-miR-34a-5p, hsa-miR-34b-3p, hsa-miR-34b-5p, hsa-miR-34c-5p, hsa-miR-3609, hsa-miR-361-5p, hsa-miR-3611, hsa-miR-3612, hsa-miR-3613-3p, hsa-miR-3613-5p, hsa-miR-3616-5p, hsa-miR-3617-5p, hsa-miR-3619-5p, hsa-miR-362-3p, hsa-miR-362-5p, hsa-miR-3621, hsa-miR-3622a-3p, hsa-miR-3622a-5p, hsa-miR-3622b-3p, hsa-miR-3622b-5p,
hsa-miR-363-3p, hsa-miR-363-5p, hsa-miR-3646, hsa-miR-3652, hsa-miR-3658, hsa-miR-365a-3p, hsa-miR-365b-3p, hsa-miR-3660, hsa-miR-3662, hsa-miR-3663-3p, hsa-miR-3665, hsa-miR-3666, hsa-miR-3667-3p, hsa-miR-3667-5p, hsa-miR-367-3p, hsa-miR-367-5p, hsa-miR-3672, hsa-miR-3677-5p, hsa-miR-3678-3p, hsa-miR-3679-3p, hsa-miR-3680-3p, hsa-miR-3680-5p, hsa-miR-3681-3p, hsa-miR-3685, hsa-miR-3686,
hsa-miR-3688-3p, hsa-miR-369-3p, hsa-miR-3692-3p, hsa-miR-370-3p, hsa-miR-3714, hsa-miR-372-3p, hsa-miR-373-3p, hsa-miR-374a-3p, hsa-miR-374a-5p, hsa-miR-374b-3p, hsa-miR-374b-5p, hsa-miR-374c-5p, hsa-miR-375-3p, hsa-miR-377-3p, hsa-miR-377-5p, hsa-miR-378a-5p, hsa-miR-379-3p, hsa-miR-380-3p, hsa-miR-381-3p, hsa-miR-384, hsa-miR-3908, hsa-miR-3911, hsa-miR-3912-3p, hsa-miR-3918, hsa-miR-3919,
hsa-miR-3924, hsa-miR-3925-5p, hsa-miR-3926, hsa-miR-3927-5p, hsa-miR-3934-5p, hsa-miR-3936, hsa-miR-3938, hsa-miR-3940-5p, hsa-miR-3941, hsa-miR-3976, hsa-miR-410-3p, hsa-miR-411-3p, hsa-miR-411-5p, hsa-miR-412-3p, hsa-miR-423-3p, hsa-miR-423-5p, hsa-miR-424-5p, hsa-miR-425-3p, hsa-miR-425-5p, hsa-miR-4252, hsa-miR-4257, hsa-miR-4258, hsa-miR-4260, hsa-miR-4263, hsa-miR-4265,
hsa-miR-4268, hsa-miR-4271, hsa-miR-4282, hsa-miR-4283, hsa-miR-4284, hsa-miR-4286, hsa-miR-429, hsa-miR-4294, hsa-miR-4295, hsa-miR-4296, hsa-miR-4300, hsa-miR-4305, hsa-miR-4306, hsa-miR-4310, hsa-miR-4311, hsa-miR-4320, hsa-miR-4322, hsa-miR-4325, hsa-miR-4326, hsa-miR-4327, hsa-miR-4330, hsa-miR-4418, hsa-miR-4421, hsa-miR-4423-3p, hsa-miR-4423-5p,
hsa-miR-4429, hsa-miR-4430, hsa-miR-4432, hsa-miR-4434, hsa-miR-4436b-3p, hsa-miR-4439, hsa-miR-4443, hsa-miR-4446-3p, hsa-miR-4447, hsa-miR-4448, hsa-miR-4450, hsa-miR-4455, hsa-miR-4456, hsa-miR-4463, hsa-miR-4465, hsa-miR-4469, hsa-miR-4472, hsa-miR-4475, hsa-miR-4476, hsa-miR-4477a, hsa-miR-4477b, hsa-miR-4483, hsa-miR-4487, hsa-miR-4488, hsa-miR-4489,
hsa-miR-4492, hsa-miR-4495, hsa-miR-4496, hsa-miR-4498, hsa-miR-449a, hsa-miR-449b-5p, hsa-miR-449c-5p, hsa-miR-4505, hsa-miR-4506, hsa-miR-4507, hsa-miR-4508, hsa-miR-450a-2-3p, hsa-miR-4510, hsa-miR-4511, hsa-miR-4513, hsa-miR-4516, hsa-miR-4517, hsa-miR-4519, hsa-miR-451b, hsa-miR-4520-2-3p, hsa-miR-4520-3p, hsa-miR-4524a-3p, hsa-miR-4524a-5p, hsa-miR-4524b-5p, hsa-miR-4525,
hsa-miR-4526, hsa-miR-4529-5p, hsa-miR-4530, hsa-miR-4531, hsa-miR-4533, hsa-miR-4537, hsa-miR-454-3p, hsa-miR-454-5p, hsa-miR-455-3p, hsa-miR-4632-5p, hsa-miR-4639-3p, hsa-miR-4640-5p, hsa-miR-4643, hsa-miR-4644, hsa-miR-4648, hsa-miR-4649-3p, hsa-miR-4652-3p, hsa-miR-4654, hsa-miR-4656, hsa-miR-4659a-3p, hsa-miR-4659b-3p, hsa-miR-466, hsa-miR-4661-3p, hsa-miR-4662a-5p, hsa-miR-4664-5p,
hsa-miR-4665-5p, hsa-miR-4668-5p, hsa-miR-4670-3p, hsa-miR-4671-3p, hsa-miR-4673, hsa-miR-4675, hsa-miR-4681, hsa-miR-4684-5p, hsa-miR-4685-5p, hsa-miR-4687-3p, hsa-miR-4687-5p, hsa-miR-4688, hsa-miR-4691-5p, hsa-miR-4695-5p, hsa-miR-4696, hsa-miR-4697-5p, hsa-miR-4698, hsa-miR-4701-3p, hsa-miR-4701-5p, hsa-miR-4705, hsa-miR-4706, hsa-miR-4707-5p, hsa-miR-4713-5p, hsa-miR-4718, hsa-miR-4720-3p,
hsa-miR-4720-5p, hsa-miR-4721, hsa-miR-4722-3p, hsa-miR-4722-5p, hsa-miR-4723-3p, hsa-miR-4723-5p, hsa-miR-4725-3p, hsa-miR-4725-5p, hsa-miR-4726-3p, hsa-miR-4726-5p, hsa-miR-4728-5p, hsa-miR-4731-5p, hsa-miR-4733-3p, hsa-miR-4733-5p, hsa-miR-4735-3p, hsa-miR-4736, hsa-miR-4739, hsa-miR-4741, hsa-miR-4744, hsa-miR-4746-3p, hsa-miR-4747-5p, hsa-miR-4749-5p, hsa-miR-4753-3p, hsa-miR-4753-5p, hsa-miR-4756-5p,
hsa-miR-4757-5p, hsa-miR-4761-3p, hsa-miR-4762-5p, hsa-miR-4763-3p, hsa-miR-4763-5p, hsa-miR-4766-5p, hsa-miR-4768-3p, hsa-miR-4768-5p, hsa-miR-4769-5p, hsa-miR-4770, hsa-miR-4777-5p, hsa-miR-4778-3p, hsa-miR-4778-5p, hsa-miR-4779, hsa-miR-4781-3p, hsa-miR-4781-5p, hsa-miR-4784, hsa-miR-4789-3p, hsa-miR-4789-5p, hsa-miR-4790-3p, hsa-miR-4793-5p, hsa-miR-4795-5p, hsa-miR-4796-3p, hsa-miR-4796-5p, hsa-miR-4798-3p,
hsa-miR-4799-3p, hsa-miR-4799-5p, hsa-miR-4804-5p, hsa-miR-483-3p, hsa-miR-483-5p, hsa-miR-484, hsa-miR-486-3p, hsa-miR-490-3p, hsa-miR-490-5p, hsa-miR-491-5p, hsa-miR-493-5p, hsa-miR-495-3p, hsa-miR-496, hsa-miR-497-5p, hsa-miR-4999-5p, hsa-miR-5001-3p, hsa-miR-5001-5p, hsa-miR-5007-3p, hsa-miR-5008-5p, hsa-miR-500a-3p, hsa-miR-500a-5p, hsa-miR-500b-5p, hsa-miR-501-3p, hsa-miR-501-5p, hsa-miR-5010-3p,
hsa-miR-5010-5p, hsa-miR-5011-5p, hsa-miR-502-3p, hsa-miR-503-5p, hsa-miR-504-3p, hsa-miR-504-5p, hsa-miR-506-3p, hsa-miR-5087, hsa-miR-5088-5p, hsa-miR-5089-5p, hsa-miR-509-3-5p, hsa-miR-509-5p, hsa-miR-5091, hsa-miR-5093, hsa-miR-510-5p, hsa-miR-511-3p, hsa-miR-512-3p, hsa-miR-512-5p, hsa-miR-514a-3p, hsa-miR-514b-3p, hsa-miR-515-5p, hsa-miR-5186, hsa-miR-5187-3p, hsa-miR-518d-5p, hsa-miR-518e-5p,
hsa-miR-518f-5p, hsa-miR-5193, hsa-miR-5194, hsa-miR-5196-3p, hsa-miR-5196-5p, hsa-miR-519a-3p, hsa-miR-519a-5p, hsa-miR-519b-3p, hsa-miR-519b-5p, hsa-miR-519c-3p, hsa-miR-519c-5p, hsa-miR-519d-3p, hsa-miR-519d-5p, hsa-miR-519e-5p, hsa-miR-520a-3p, hsa-miR-520a-5p, hsa-miR-520b-3p, hsa-miR-520c-3p, hsa-miR-520c-5p, hsa-miR-520d-3p, hsa-miR-520d-5p, hsa-miR-520e-3p, hsa-miR-520f-5p, hsa-miR-520g-3p, hsa-miR-520h,
hsa-miR-522-3p, hsa-miR-522-5p, hsa-miR-523-5p, hsa-miR-524-5p, hsa-miR-525-5p, hsa-miR-526a-5p, hsa-miR-526b-3p, hsa-miR-532-3p, hsa-miR-539-5p, hsa-miR-541-3p, hsa-miR-541-5p, hsa-miR-542-3p, hsa-miR-545-3p, hsa-miR-548a-5p, hsa-miR-548aa, hsa-miR-548ab, hsa-miR-548ac, hsa-miR-548ad-5p, hsa-miR-548ae-5p, hsa-miR-548ah-5p, hsa-miR-548aj-5p, hsa-miR-548ak, hsa-miR-548am-5p, hsa-miR-548ap-3p, hsa-miR-548ap-5p,
hsa-miR-548aq-5p, hsa-miR-548ar-5p, hsa-miR-548as-3p, hsa-miR-548as-5p, hsa-miR-548at-5p, hsa-miR-548au-5p, hsa-miR-548av-5p, hsa-miR-548aw, hsa-miR-548ay-5p, hsa-miR-548az-5p, hsa-miR-548b-3p, hsa-miR-548b-5p, hsa-miR-548bb-3p, hsa-miR-548bb-5p, hsa-miR-548c-3p, hsa-miR-548c-5p, hsa-miR-548d-3p, hsa-miR-548d-5p, hsa-miR-548f-5p, hsa-miR-548g-5p, hsa-miR-548h-3p, hsa-miR-548h-5p, hsa-miR-548i, hsa-miR-548j-5p, hsa-miR-548k,
hsa-miR-548l, hsa-miR-548n, hsa-miR-548o-5p, hsa-miR-548t-3p, hsa-miR-548t-5p, hsa-miR-548w, hsa-miR-548x-5p, hsa-miR-548y, hsa-miR-548z, hsa-miR-549a-3p, hsa-miR-552-3p, hsa-miR-5572, hsa-miR-5582-5p, hsa-miR-5583-3p, hsa-miR-5585-3p, hsa-miR-5587-3p, hsa-miR-5587-5p, hsa-miR-5588-5p, hsa-miR-5589-3p, hsa-miR-5589-5p, hsa-miR-559, hsa-miR-5590-3p, hsa-miR-5591-5p, hsa-miR-561-3p, hsa-miR-567,
hsa-miR-568, hsa-miR-5680, hsa-miR-5682, hsa-miR-5683, hsa-miR-5688, hsa-miR-5689, hsa-miR-5692b, hsa-miR-5692c, hsa-miR-5693, hsa-miR-5695, hsa-miR-5697, hsa-miR-5698, hsa-miR-5699-3p, hsa-miR-570-3p, hsa-miR-5700, hsa-miR-5701, hsa-miR-5702, hsa-miR-5703, hsa-miR-573, hsa-miR-574-3p, hsa-miR-574-5p, hsa-miR-576-3p, hsa-miR-576-5p, hsa-miR-577, hsa-miR-578,
hsa-miR-5787, hsa-miR-580-5p, hsa-miR-581, hsa-miR-582-5p, hsa-miR-583, hsa-miR-584-3p, hsa-miR-584-5p, hsa-miR-586, hsa-miR-588, hsa-miR-592, hsa-miR-593-3p, hsa-miR-597-5p, hsa-miR-603, hsa-miR-605-3p, hsa-miR-605-5p, hsa-miR-6069, hsa-miR-607, hsa-miR-6072, hsa-miR-6081, hsa-miR-6085, hsa-miR-6086, hsa-miR-6088, hsa-miR-6089, hsa-miR-6090, hsa-miR-6124,
hsa-miR-6127, hsa-miR-6128, hsa-miR-6129, hsa-miR-613, hsa-miR-6130, hsa-miR-6132, hsa-miR-6133, hsa-miR-615-3p, hsa-miR-619-3p, hsa-miR-619-5p, hsa-miR-624-3p, hsa-miR-625-3p, hsa-miR-625-5p, hsa-miR-629-5p, hsa-miR-633, hsa-miR-634, hsa-miR-637, hsa-miR-640, hsa-miR-641, hsa-miR-642a-5p, hsa-miR-644a, hsa-miR-646, hsa-miR-6499-3p, hsa-miR-6499-5p, hsa-miR-650,
hsa-miR-6500-3p, hsa-miR-6501-3p, hsa-miR-6501-5p, hsa-miR-6504-3p, hsa-miR-6506-5p, hsa-miR-6507-5p, hsa-miR-6508-3p, hsa-miR-6509-5p, hsa-miR-651-3p, hsa-miR-6511a-5p, hsa-miR-6512-5p, hsa-miR-6513-3p, hsa-miR-6515-5p, hsa-miR-6516-5p, hsa-miR-652-3p, hsa-miR-654-3p, hsa-miR-654-5p, hsa-miR-655-3p, hsa-miR-657, hsa-miR-660-3p, hsa-miR-663a, hsa-miR-664b-5p, hsa-miR-665, hsa-miR-6715a-3p, hsa-miR-6715b-3p,
hsa-miR-6719-3p, hsa-miR-6721-5p, hsa-miR-6722-3p, hsa-miR-6726-5p, hsa-miR-6727-3p, hsa-miR-6728-3p, hsa-miR-6730-3p, hsa-miR-6731-5p, hsa-miR-6732-5p, hsa-miR-6733-3p, hsa-miR-6735-5p, hsa-miR-6736-5p, hsa-miR-6738-5p, hsa-miR-6740-5p, hsa-miR-6741-3p, hsa-miR-6741-5p, hsa-miR-6743-5p, hsa-miR-6744-3p, hsa-miR-6745, hsa-miR-6746-3p, hsa-miR-6747-3p, hsa-miR-6747-5p, hsa-miR-6749-3p, hsa-miR-6751-5p, hsa-miR-6752-3p,
hsa-miR-6752-5p, hsa-miR-6753-5p, hsa-miR-6754-3p, hsa-miR-6756-3p, hsa-miR-6756-5p, hsa-miR-6758-3p, hsa-miR-6758-5p, hsa-miR-6759-5p, hsa-miR-676-5p, hsa-miR-6760-5p, hsa-miR-6762-3p, hsa-miR-6762-5p, hsa-miR-6763-3p, hsa-miR-6763-5p, hsa-miR-6764-5p, hsa-miR-6765-3p, hsa-miR-6766-5p, hsa-miR-6768-3p, hsa-miR-6769a-3p, hsa-miR-6769a-5p, hsa-miR-6769b-3p, hsa-miR-6769b-5p, hsa-miR-6772-3p, hsa-miR-6774-3p, hsa-miR-6776-5p,
hsa-miR-6778-3p, hsa-miR-6778-5p, hsa-miR-6780b-5p, hsa-miR-6782-5p, hsa-miR-6784-3p, hsa-miR-6785-5p, hsa-miR-6786-3p, hsa-miR-6787-3p, hsa-miR-6787-5p, hsa-miR-6788-5p, hsa-miR-6790-3p, hsa-miR-6791-3p, hsa-miR-6792-3p, hsa-miR-6792-5p, hsa-miR-6794-3p, hsa-miR-6795-3p, hsa-miR-6796-5p, hsa-miR-6797-5p, hsa-miR-6799-3p, hsa-miR-6800-3p, hsa-miR-6801-5p, hsa-miR-6802-3p, hsa-miR-6802-5p, hsa-miR-6803-5p, hsa-miR-6805-5p,
hsa-miR-6807-3p, hsa-miR-6807-5p, hsa-miR-6808-5p, hsa-miR-6809-3p, hsa-miR-6810-5p, hsa-miR-6813-5p, hsa-miR-6814-5p, hsa-miR-6815-5p, hsa-miR-6816-3p, hsa-miR-6816-5p, hsa-miR-6817-3p, hsa-miR-6818-3p, hsa-miR-6818-5p, hsa-miR-6819-3p, hsa-miR-6821-3p, hsa-miR-6823-5p, hsa-miR-6825-5p, hsa-miR-6826-3p, hsa-miR-6826-5p, hsa-miR-6827-5p, hsa-miR-6828-5p, hsa-miR-6829-3p, hsa-miR-6829-5p, hsa-miR-6832-5p, hsa-miR-6833-3p,
hsa-miR-6835-3p, hsa-miR-6835-5p, hsa-miR-6836-3p, hsa-miR-6836-5p, hsa-miR-6837-3p, hsa-miR-6837-5p, hsa-miR-6838-5p, hsa-miR-6839-3p, hsa-miR-6840-3p, hsa-miR-6841-5p, hsa-miR-6842-5p, hsa-miR-6845-5p, hsa-miR-6846-5p, hsa-miR-6847-5p, hsa-miR-6848-5p, hsa-miR-6853-3p, hsa-miR-6855-3p, hsa-miR-6855-5p, hsa-miR-6856-3p, hsa-miR-6856-5p, hsa-miR-6857-3p, hsa-miR-6857-5p, hsa-miR-6861-5p, hsa-miR-6862-3p, hsa-miR-6864-3p,
hsa-miR-6865-5p, hsa-miR-6867-5p, hsa-miR-6870-5p, hsa-miR-6871-3p, hsa-miR-6873-3p, hsa-miR-6873-5p, hsa-miR-6875-3p, hsa-miR-6876-5p, hsa-miR-6877-3p, hsa-miR-6877-5p, hsa-miR-6878-5p, hsa-miR-6879-5p, hsa-miR-6880-5p, hsa-miR-6881-5p, hsa-miR-6883-3p, hsa-miR-6883-5p, hsa-miR-6884-3p, hsa-miR-6886-3p, hsa-miR-6887-3p, hsa-miR-6890-3p, hsa-miR-6890-5p, hsa-miR-6891-3p, hsa-miR-6891-5p, hsa-miR-6892-5p, hsa-miR-6893-3p,
hsa-miR-6893-5p, hsa-miR-6894-3p, hsa-miR-6895-3p, hsa-miR-7-1-3p, hsa-miR-7-2-3p, hsa-miR-7-5p, hsa-miR-7106-3p, hsa-miR-7106-5p, hsa-miR-7109-3p, hsa-miR-7109-5p, hsa-miR-7110-3p, hsa-miR-7110-5p, hsa-miR-7111-5p, hsa-miR-7113-5p, hsa-miR-7150, hsa-miR-7151-3p, hsa-miR-7152-5p, hsa-miR-7153-5p, hsa-miR-7156-3p, hsa-miR-7157-5p, hsa-miR-7158-5p, hsa-miR-7162-3p, hsa-miR-744-3p, hsa-miR-744-5p, hsa-miR-760,
hsa-miR-761, hsa-miR-762, hsa-miR-764, hsa-miR-765, hsa-miR-767-5p, hsa-miR-769-5p, hsa-miR-7703, hsa-miR-7843-3p, hsa-miR-7843-5p, hsa-miR-7847-3p, hsa-miR-7851-3p, hsa-miR-7854-3p, hsa-miR-7856-5p, hsa-miR-7976, hsa-miR-7977, hsa-miR-8054, hsa-miR-8055, hsa-miR-8057, hsa-miR-8062, hsa-miR-8063, hsa-miR-8065, hsa-miR-8069, hsa-miR-8071, hsa-miR-8073, hsa-miR-8079,
hsa-miR-8085, hsa-miR-8087, hsa-miR-8485, hsa-miR-873-3p, hsa-miR-874-3p, hsa-miR-876-5p, hsa-miR-877-3p, hsa-miR-885-5p, hsa-miR-891a-3p, hsa-miR-892a, hsa-miR-892c-5p, hsa-miR-9-3p, hsa-miR-9-5p, hsa-miR-920, hsa-miR-92a-2-5p, hsa-miR-92a-3p, hsa-miR-92b-3p, hsa-miR-93-3p, hsa-miR-93-5p, hsa-miR-938, hsa-miR-939-5p, hsa-miR-940, hsa-miR-942-3p, hsa-miR-944, hsa-miR-95-5p,
hsa-miR-96-5p, hsa-miR-98-5p, hsa-miR-99a-5p, hsa-miR-99b-5p
